Organism: Homo sapiens
Source: Harmonizome dataset CTD Gene-Chemical Interactions
Set type: chemical
Association: gene-chemical associations by manual literature curation
Measurement: association by literature curation

Genes (12):
- CASP8 (caspase 8)
- CDK1 (cyclin dependent kinase 1)
- CDC25C (cell division cycle 25C)
- ADIPOQ (adiponectin, C1Q and collagen domain containing)
- PARP1 (poly(ADP-ribose) polymerase 1)
- JAK2 (Janus kinase 2)
- CCNA2 (cyclin A2)
- CASP9 (caspase 9)
- STAT3 (signal transducer and activator of transcription 3)
- CCNB1 (cyclin B1)
- CASP3 (caspase 3)
- CASP7 (caspase 7)

Gene list: cucurbitacin I
A cucurbitacin that is 9,10,14-trimethyl-4,9-cyclo-9,10-secocholesta-2,5,23-triene substituted by hydroxy groups at positions 2, 16, 20 and 25 and oxo groups at positions 1, 11 and 22. (Chemical Entities of Biological Interest Ontology, CHEBI_3947)
Link: http://ctdbase.org/detail.go?type=chem&acc=C038106
